Pathway Commons Protein-Protein Interactions
Organism: Homo sapiens
Source: Harmonizome
Protein-protein interactions from low-throughput or high-throughput studies aggregated by Pathway Commons from the following databases: Reactome, NCI Pathways, PhosphoSite, HumanCyc, HPRD, PANTHER, DIP, BioGRID, IntAct, BIND, Transfac, MiRTarBase, Drugbank, Recon X, Comparative Toxicogenomics Database, and KEGG

ASRGL1: GSK3B, MAP2K5, MAPK8IP2, TAB1, UBC
  asparaginase like 1.  (NCBI Entrez Gene Database, 80150)
CADM3: UBC
  cell adhesion molecule 3. IGSF4B is a brain-specific protein related to the calcium-independent cell-cell adhesion molecules known as nectins (see PVRL3; MIM 607147) (Kakunaga et al., 2005 [PubMed 15741237]).[supplied by OMIM, Mar 2008] (NCBI Entrez Gene Database, 57863)
SFTPD: DCN, DMBT1, MFAP4, SFTPA1
  surfactant protein D.  (NCBI Entrez Gene Database, 6441)
C7: C5, CLU, PLG
  complement component 7. C7 is a component of the complement system. It participates in the formation of Membrane Attack Complex (MAC). People with C7 deficiency are prone to bacterial infection. [provided by RefSeq, Jul 2008] (NCBI Entrez Gene Database, 730)
FCAMR: HNF1A, HNF4A, TP53
  Fc receptor, IgA, IgM, high affinity.  (NCBI Entrez Gene Database, 83953)
CCDC181: NRF1, PPP1CA
  coiled-coil domain containing 181.  (NCBI Entrez Gene Database, 57821)
GSX2: ABL1
  GS homeobox 2.  (NCBI Entrez Gene Database, 170825)
ZIM3: UBC
  zinc finger, imprinted 3.  (NCBI Entrez Gene Database, 114026)
STK17A: TP53, UBC
  serine/threonine kinase 17a. This gene is a member of the DAP kinase-related apoptosis-inducing protein kinase family and encodes an autophosphorylated nuclear protein with a protein kinase domain. The protein has apoptosis-inducing activity. [provided by RefSeq, Jul 2008] (NCBI Entrez Gene Database, 9263)
VSTM4: PPP1CC
  V-set and transmembrane domain containing 4.  (NCBI Entrez Gene Database, 196740)
ARMC7: APP, AKAP19, CPSF6, KCTD13, NRF1
  armadillo repeat containing 7.  (NCBI Entrez Gene Database, 79637)
RELL1: OXSR1, RELL2, RELT, UBC
  RELT-like 1.  (NCBI Entrez Gene Database, 768211)
SLC32A1: CPLX1, RIMS1, SNAP25, STX1A, STXBP1
  solute carrier family 32 (GABA vesicular transporter), member 1. The protein encoded by this gene is an integral membrane protein involved in gamma-aminobutyric acid (GABA) and glycine uptake into synaptic vesicles. The encoded protein is a member of amino acid/polyamine transporter family II. [provided by RefSeq, Jul 2008] (NCBI Entrez Gene Database, 140679)
PDE2A: AIP, PPAT, UBC
  phosphodiesterase 2A, cGMP-stimulated.  (NCBI Entrez Gene Database, 5138)
PNPLA3: AKT2, SNX27
  patatin-like phospholipase domain containing 3. The protein encoded by this gene is a triacylglycerol lipase that mediates triacylglycerol hydrolysis in adipocytes. The encoded protein, which appears to be membrane bound, may be involved in the balance of energy usage/storage in adipocytes. [provided by RefSeq, Jul 2008] (NCBI Entrez Gene Database, 80339)
ZNF766: MDM2, NRF1, UBC
  zinc finger protein 766.  (NCBI Entrez Gene Database, 90321)
GRHL2: APP, GRHL3
  grainyhead-like 2 (Drosophila). The protein encoded by this gene is a transcription factor that can act as a homodimer or as a heterodimer with either GRHL1 or GRHL3. Defects in this gene are a cause of non-syndromic sensorineural deafness autosomal dominant type 28 (DFNA28).[provided by RefSeq, Mar 2009] (NCBI Entrez Gene Database, 79977)
APOLD1: FN1, NRF1
  apolipoprotein L domain containing 1. APOLD1 is an endothelial cell early response protein that may play a role in regulation of endothelial cell signaling and vascular function (Regard et al., 2004 [PubMed 15102925]).[supplied by OMIM, Dec 2008] (NCBI Entrez Gene Database, 81575)
CDX4: HOXA5, PITX1, PRKAB2
  caudal type homeobox 4. This gene encodes a member of a small subfamily of homeobox containing transcription factors. The encoded protein may regulate homeobox gene expression during anteroposterior patterning and hematopoiesis. [provided by RefSeq, Aug 2012] (NCBI Entrez Gene Database, 1046)
MPZL3: MPZL2
  myelin protein zero-like 3.  (NCBI Entrez Gene Database, 196264)
LBH: CRYAB, PROX1
  limb bud and heart development.  (NCBI Entrez Gene Database, 81606)
FFAR3: GNAI1, GNAO1
  free fatty acid receptor 3.  (NCBI Entrez Gene Database, 2865)
IRX2: MAPK3
  iroquois homeobox 2. IRX2 is a member of the Iroquois homeobox gene family. Members of this family appear to play multiple roles during pattern formation of vertebrate embryos.[supplied by OMIM, Apr 2004] (NCBI Entrez Gene Database, 153572)
DNAH7: GABARAPL2, UBC
  dynein, axonemal, heavy chain 7. DNAH7 is a component of the inner dynein arm of ciliary axonemes (Zhang et al., 2002 [PubMed 11877439]).[supplied by OMIM, Mar 2008] (NCBI Entrez Gene Database, 56171)
CCDC141: DISC1, RRAD, UBC
  coiled-coil domain containing 141.  (NCBI Entrez Gene Database, 285025)
JAKMIP2: TRIM29
  janus kinase and microtubule interacting protein 2. The protein encoded by this gene is reported to be a component of the Golgi matrix. It may act as a golgin protein by negatively regulating transit of secretory cargo and by acting as a structural scaffold of the Golgi. Alternative splicing results in multiple transcript variants. [provided by RefSeq, Aug 2012] (NCBI Entrez Gene Database, 9832)
NPBWR1: NPB, NPW
  neuropeptides B/W receptor 1.  (NCBI Entrez Gene Database, 2831)
GPATCH3: HNF4A
  G patch domain containing 3.  (NCBI Entrez Gene Database, 63906)
DMRTC2: IRF9, TXNRD1
  DMRT-like family C2.  (NCBI Entrez Gene Database, 63946)
FNDC4: POLR2G
  fibronectin type III domain containing 4.  (NCBI Entrez Gene Database, 64838)
